busulfan
Homo sapiens, DSigDB

Evidence: text mining of abstracts

Genes named with it (10):
- CR1 (complement C3b/C4b receptor 1 (Knops blood group)): PMID 21951683, 21338705, 21924223, 21549217, 23467126, 20946966
- SAA1 (serum amyloid A1): PMID 23134862, 21600145, 22339916, 24294847, 23387380, 24666488
- CHST2 (carbohydrate sulfotransferase 2): PMID 22406655, 20237319, 21215809, 21135089, 20672371, 24192117
- CD4 (CD4 molecule): PMID 20346011, 20664354, 24147041, 24294847, 19919293, 22675567
- IGHV3-16 (immunoglobulin heavy variable 3-16 (non-functional)): PMID 21215809, 21135089, 22950985, 20672371, 22047155, 19584821
- PLXNA3 (plexin A3): PMID 22615660, 24179099, 22588927, 23394705, 20079864
- CD34 (CD34 molecule): PMID 22336644, 20102258, 21358341, 21384251, 22430583, 20079864
- TRAPPC9 (trafficking protein particle complex subunit 9): PMID 21209249, 21092413, 21351120, 22331582, 23695894
- CSF3 (colony stimulating factor 3): PMID 21715313, 21600145, 23754766, 23754766, 24147041, 19919293
- JAK2 (Janus kinase 2): PMID 21351120, 22784966, 22784966, 22331582, 23695894
